Relations of Homo sapiens C14orf119 in MSigDB transcription factor motif sets, through Pathway Commons

C14orf119 has its expression controlled by ATP12A; CBFA2T2; CBFA2T3; ELK1; FOXA1; FOXM1; FOXO4; GABPA; GABPB1; GABPB2; HMX1; KAT2B; LEF1; NKX2-1; NRF1; PAX4; RUNX1; RUNX2; TCF4; TFDP1.